Organism: Drosophila melanogaster
Source: FlyBase phenotype annotations (phenotypic class, or the anatomical structure affected)

Genes whose perturbation gives this phenotype (2):
- mxc (multi sex combs): mxc<1> (increased number) PMID:37615261
- Hand (hand): Hand<ko> PMID:16467358

Phenotype: lymph gland derived hemocyte
Hemocyte that is produced in the lymph glands. These hemocytes are released into circulation at the end of third larval instar and at the onset of metamorphosis, and contribute to the pupal and adult hemocyte population.
Identifier: FBbt:00005917
Synonyms: lymph gland derived haemocyte
Parent terms: is a hemocyte; is a trunk mesoderm derivative
